Leptin
Homo sapiens, Institute of Bioinformatics, Enrichment Map gene sets

Genes (22):
- EGFR (epidermal growth factor receptor)
- GRB2 (growth factor receptor bound protein 2)
- IRS1 (insulin receptor substrate 1)
- ITGAV (integrin subunit alpha V)
- JAK3 (Janus kinase 3)
- KHDRBS1 (KH RNA binding domain containing, signal transduction associated 1)
- LEP (leptin)
- LEPR (leptin receptor)
- MAPK1 (mitogen-activated protein kinase 1)
- MAPK14 (mitogen-activated protein kinase 14)
- MAPK3 (mitogen-activated protein kinase 3)
- PDE3A (phosphodiesterase 3A)
- PIK3R1 (phosphoinositide-3-kinase regulatory subunit 1)
- PIK3R2 (phosphoinositide-3-kinase regulatory subunit 2)
- PRKCE (protein kinase C epsilon)
- PTPN11 (protein tyrosine phosphatase non-receptor type 11)
- RPS6 (ribosomal protein S6)
- RPS6KB1 (ribosomal protein S6 kinase B1)
- SLC2A4 (solute carrier family 2 member 4)
- SOCS7 (suppressor of cytokine signaling 7)
- SP1 (Sp1 transcription factor)
- STAT3 (signal transducer and activator of transcription 3)
